# mitochondrial small ribosomal subunit

Organism: Nakaseomyces glabratus CBS 138
Source: Gene Ontology annotations
Aspect: cellular component
Evidence codes: ISO sequence orthology

The smaller of the two subunits of a mitochondrial ribosome.

Genes annotated directly (2):
- SSU: part of, ISO PMID:12527359
- VAR1: part of, ISO PMID:3900417; ISO PMID:12527359

Identifier: GO:0005763
Synonyms: mitochondrial ribosomal small subunit complex; mitochondrial ribosomal SSU complex
Parent terms: is a organellar small ribosomal subunit; is a mitochondrial protein-containing complex; part of mitochondrial ribosome
